GO term: synapse (part 1 of 2)
Species: Mus musculus
Database: Gene Ontology annotations
Description: The junction between an axon of one neuron and a dendrite of another neuron, a muscle fiber or a glial cell. As the axon approaches the synapse it enlarges into a specialized structure, the presynaptic terminal bouton, which contains mitochondria and synaptic vesicles. At the tip of the terminal bouton is the presynaptic membrane; facing it, and separated from it by a minute cleft (the synaptic cleft) is a specialized area of membrane on the receiving cell, known as the postsynaptic membrane. In response to the arrival of nerve impulses, the presynaptic terminal bouton secretes molecules of neurotransmitters into the synaptic cleft. These diffuse across the cleft and transmit the signal to the postsynaptic membrane.
Identifier: GO:0045202
Synonyms: synaptic junction
Parent terms: is a cell junction
Child terms with annotated genes: neuromuscular junction (109); excitatory synapse (114); inhibitory synapse (30); synaptic membrane (601); ribbon synapse (34); Schaffer collateral - CA1 synapse (158); glycinergic synapse (18); dopaminergic synapse (22); presynapse (937); postsynapse (1122); glutamatergic synapse (927); cholinergic synapse (22); GABA-ergic synapse (185); neuron to neuron synapse (572); serotonergic synapse (3); cerebellar Golgi cell to granule cell synapse (2); perforant pathway to dendrate granule cell synapse (3)
Aspect: cellular component
Further genes annotated only to more specific terms: 1229
Evidence codes: EXP inferred from experiment; IBA biological aspect of ancestor; IDA direct assay; IEA electronic annotation; IEP expression pattern; IGI genetic interaction; IMP mutant phenotype; IPI physical interaction; ISO sequence orthology; ISS sequence or structural similarity; NAS non-traceable author statement; TAS traceable author statement

Genes annotated directly (453):
- 2510002D24Rik: located in, IDA PMID:35771867; IEA
- Ablim3: is active in, IDA (part of glutamatergic synapse; part of cerebellum) PMID:20709423
- Ache: located in, IDA PMID:10995443; IDA PMID:12533614; IEA; ISO
- Actbl2: is active in, EXP (part of glutamatergic synapse; part of forebrain) PMID:24413018; IDA (part of glutamatergic synapse; part of forebrain) PMID:24413018
- Actc1: is active in, EXP (part of glutamatergic synapse; part of forebrain) PMID:24413018; IDA (part of glutamatergic synapse; part of forebrain) PMID:24413018
- Adcy8: located in, EXP PMID:14585998; IEA
- Add1: is active in, EXP (part of hippocampal formation) PMID:34269176; IDA (part of hippocampal formation) PMID:34269176; IMP (part of hippocampal formation) PMID:34269176
- Adgrb2: is active in, IDA (part of glutamatergic synapse; part of hippocampal formation) PMID:31171447
- Adora1: is active in, IBA | located in, IDA PMID:24259587
- Adora2b: is active in, IDA (part of glutamatergic synapse; part of hippocampal formation) PMID:25704806
- Adora3: is active in, IDA (part of neuromuscular junction) PMID:24754634; IBA
- Agrn: is active in, EXP (part of brain) PMID:16635246; IDA (part of brain) PMID:16635246; IBA | located in, EXP PMID:10402191; EXP PMID:12796478; EXP PMID:17611272; IDA PMID:18230682; 3 more
- Akr1a1: is active in, EXP (part of brain) PMID:16635246; IDA (part of brain) PMID:16635246
- Aldh1a1: located in, IDA PMID:26430123
- Ank3: is active in, IBA | located in, IDA PMID:10995443
- Ap1g2: is active in, IDA PMID:28372831; IEP PMID:28372831
- Ap1m1: is active in, EXP PMID:30315172; IDA PMID:30315172
- Ap2b1: is active in, EXP (part of hippocampal formation) PMID:25211037; IDA (part of hippocampal formation) PMID:25211037
- Ap2m1: is active in, EXP (part of hippocampal formation) PMID:25211037; IDA (part of hippocampal formation) PMID:25211037
- Ap2s1: is active in, EXP (part of hippocampal formation) PMID:25211037; IDA (part of hippocampal formation) PMID:25211037
- Arfgap1: is active in, ISO | located in, IDA (part of brain) PMID:22423108
- Arl8b: located in, IDA PMID:30174114; IEA
- Arpc1a: is active in, IDA (part of glutamatergic synapse; part of cerebral cortex) PMID:31171447; IMP (part of glutamatergic synapse; part of cerebral cortex) PMID:31171447
- Arpc2: is active in, EXP (part of glutamatergic synapse; part of forebrain) PMID:24413018; IDA (part of glutamatergic synapse; part of forebrain) PMID:24413018 | located in, IEA
- Arpc5l: is active in, EXP (part of glutamatergic synapse; part of forebrain) PMID:24413018; IDA (part of glutamatergic synapse; part of forebrain) PMID:24413018
- Arr3: located in, IDA (part of retinal cone cell; part of retina) PMID:12486395
- Asic1 (acid-sensing ion channel 1): located in, IDA PMID:11988176; ISO
- Asic2: located in, IDA PMID:19571134
- Atcay (ATCAY kinesin light chain interacting caytaxin): located in, ISS; ISO; IEA
- Atp2b1: located in, EXP PMID:12209837; IEA
- Atp2b2: located in, EXP PMID:12209837; IEA
- Atp8a1: is active in, IDA PMID:27287255
- Bin1: is active in, EXP (part of brain) PMID:24534009; IDA (part of brain) PMID:24534009
- Brinp1: is active in, IDA (part of glutamatergic synapse; part of cerebral cortex) PMID:31171447
- Bsn: located in, IDA (part of retina inner plexiform layer) PMID:10900017; IDA (part of eye photoreceptor cell; part of retina outer plexiform layer) PMID:12115694; IDA PMID:14622577; IDA PMID:19966281; 2 more
- C1qa (complement component 1, q subcomponent, alpha polypeptide): is active in, IBA | located in, IDA (part of retinal ganglion cell; adjacent to astrocyte) PMID:18083105; IGI with C1qb, C1qc (part of inner plexiform layer of retina; existence overlaps neonate stage; part of dorsal lateral geniculate nucleus; existence overlaps neonate stage; part of brain) PMID:18083105; IDA (adjacent to microglial cell) PMID:27033548; ISO
- C1qb: located in, IDA (part of retinal ganglion cell; adjacent to astrocyte) PMID:18083105; IGI with C1qa, C1qc (part of inner plexiform layer of retina; existence overlaps neonate stage; part of dorsal lateral geniculate nucleus; existence overlaps neonate stage; part of brain) PMID:18083105; ISO
- C1qc: located in, IDA (part of retinal ganglion cell; adjacent to astrocyte) PMID:18083105; IGI with C1qb, C1qa (part of inner plexiform layer of retina; existence overlaps neonate stage; part of dorsal lateral geniculate nucleus; existence overlaps neonate stage; part of brain) PMID:18083105; ISO
- Ca10: is active in, IDA PMID:28154140
- Cadm1: is active in, IBA | located in, IDA PMID:12202822
- Cadps: located in, EXP PMID:14530279; IEA; ISO
- Calb1: located in, IDA (part of Purkinje cell) PMID:16814779
- Calb2: is active in, ISO | located in, EXP PMID:35165172; IEA
- Camk2a: located in, IDA PMID:28642476; IEA; ISO
- Camk2n1: located in, IDA (part of brain) PMID:17350603; IDA PMID:28642476; IEA
- Camk2n2: located in, IDA PMID:28642476; IEA
- Capn5 (calpain 5): located in, IDA (part of retina) PMID:27152965; ISO
- Caprin1: is active in, EXP (part of brain) PMID:16452087; IDA (part of brain) PMID:16452087
- Cask: located in, IDA PMID:12202822; IDA PMID:14622577; IDA (part of brain) PMID:16186258; IDA PMID:18054859
- Cbln1: is active in, IEA; ISO | located in, IDA (part of Purkinje cell; part of cerebellum) PMID:17331201; IDA (part of cerebellar granule cell; part of cerebellum) PMID:17331201; IEA
- Cbln2: is active in, IDA PMID:34135511; IBA; IEA; ISO | located in, IEA
- Cbln3: is active in, IBA | located in, IDA (part of Purkinje cell; part of cerebellum) PMID:17331201; IDA (part of cerebellar granule cell; part of cerebellum) PMID:17331201; IEA
- Cbln4: is active in, IBA | located in, EXP PMID:25534236; IEA
- Cc2d1a: is active in, IDA PMID:30992372; IEP PMID:30992372; IMP PMID:30992372
- Cdh10: is active in, IDA (part of glutamatergic synapse; part of hippocampal formation) PMID:28957665; IMP (part of glutamatergic synapse; part of hippocampal formation) PMID:28957665
- Cdh11: is active in, IDA (part of glutamatergic synapse; part of hippocampal formation) PMID:10860580
- Cdh2: located in, IDA PMID:14622577; ISO
- Cdh23: is active in, IDA (part of cochlear hair cell ribbon synapse) PMID:19756182; IDA (part of photoreceptor ribbon synapse) PMID:19756182 | located in, IDA PMID:14578428
- Cdh6: is active in, IDA (part of glutamatergic synapse; part of hippocampal formation) PMID:28957665; IMP (part of glutamatergic synapse; part of hippocampal formation) PMID:28957665
- Cdh9: is active in, IDA (part of glutamatergic synapse; part of hippocampal formation) PMID:28957665; IMP (part of glutamatergic synapse; part of hippocampal formation) PMID:28957665
- Chrna2: is active in, IEA; ISO
- Chrnb4: is active in, IEA; ISO
- Clu (clusterin): is active in, EXP (part of brain) PMID:16452087; IDA (part of brain) PMID:16452087
- Cnnm2: is active in, IDA (part of glutamatergic synapse; part of cerebral cortex) PMID:31171447
- Cntn1: is active in, IDA (part of glutamatergic synapse; part of hippocampal formation) PMID:31171447
- Cntnap2: is active in, IDA PMID:25977097; IPI with Itpr1 PMID:32675284; IBA
- Coro1a: is active in, IDA (part of glutamatergic synapse; part of hippocampal formation) PMID:24667537
- Coro1b: is active in, IDA (part of glutamatergic synapse; part of cerebral cortex) PMID:31171447
- Cpeb3: is active in, IBA | located in, IDA (part of interneuron; part of cerebellum) PMID:17024188; IDA (part of CNS neuron (sensu Vertebrata); part of hippocampus) PMID:17024188; IDA (part of main olfactory bulb mitral cell layer) PMID:17024188; IDA PMID:22711986; 1 more
- Cpeb4: is active in, IBA | located in, IDA (part of Purkinje cell; part of cerebellum) PMID:17024188; IDA (part of cerebellar granule cell; part of cerebellum) PMID:17024188
- Cplx1: located in, IEA; ISO PMID:7553862
- Cplx2 (complexin 2): located in, IEA; ISO PMID:7553862
- Cplx3 (complexin 3): located in, IDA (part of retinal cone cell; part of retina) PMID:15911881; EXP PMID:22694764; IEA
- Cplx4: located in, IDA PMID:15911881; EXP PMID:22694764; IEA
- Cpne4: is active in, IDA (part of glutamatergic synapse; part of hippocampal formation) PMID:31171447
- Cpne7: is active in, EXP PMID:35660742; IDA PMID:35660742
- Creld1: is active in, IDA (part of glutamatergic synapse; part of cerebral cortex) PMID:31171447; IMP (part of glutamatergic synapse; part of cerebral cortex) PMID:31171447
- Crkl: located in, IDA PMID:26527617
- Ctbp2: located in, IDA (part of retina) PMID:20368623; IEA
- Ctnnb1: located in, EXP PMID:20705246; IDA PMID:25232112; IEA
- Cyfip2: is active in, IDA (part of brain) PMID:11438699; IEP (part of brain) PMID:11438699; EXP (part of hippocampal formation) PMID:34269176; IDA (part of hippocampal formation) PMID:34269176; 2 more | located in, IEA; ISO PMID:11438699
- Dab1: is active in, IDA (part of glutamatergic synapse; part of hippocampal formation) PMID:24068831
- Dag1: located in, EXP PMID:40473926; IEA
- Dars1: located in, IDA (part of neuron) PMID:27816769
- Dbnl (drebrin-like): located in, EXP PMID:11309416; IEA; ISO
- Dennd1a: located in, IDA (part of neuron; part of hippocampus) PMID:17182770
- Dgki: located in, IEA; ISO PMID:21119615
- Dgkq: located in, EXP PMID:26748701; IEA
- Dlg1: located in, IDA (part of photoreceptor cell; part of photoreceptor layer) PMID:16882004; ISS; IEA; ISO
- Dlg4: located in, IDA PMID:12972605; IDA PMID:14622577; IDA PMID:14645471; IDA PMID:15071120; 10 more | part of, IMP PMID:23424281
- Dlgap1: located in, IDA PMID:15024750; IEA; ISO
- Dlgap3: located in, IDA PMID:15024750; IEA
- Dlgap4: located in, IDA PMID:15024750
- Dmd: is active in, IBA | located in, IDA PMID:10995443
- Dmtn: is active in, EXP (part of hippocampal formation) PMID:34269176; IDA (part of hippocampal formation) PMID:34269176; IMP (part of hippocampal formation) PMID:34269176
- Dnajc6 (DnaJ heat shock protein family (Hsp40) member C6): located in, IMP (part of CNS neuron (sensu Vertebrata)) PMID:20160091
- Dpp6 (dipeptidylpeptidase 6): is active in, IDA (part of hippocampal formation) PMID:23912628
- Dpysl5 (dihydropyrimidinase-like 5): is active in, IDA (part of glutamatergic synapse; part of cerebral cortex) PMID:31171447; IMP (part of glutamatergic synapse; part of cerebral cortex) PMID:31171447
- Dtna: is active in, IBA | located in, IDA PMID:10995443; IEA
- Dtnb: is active in, IBA | located in, IDA PMID:10995443
- Dvl1: located in, IDA (part of CNS neuron (sensu Vertebrata); part of hippocampus) PMID:16818724; IDA (part of brain) PMID:16818724
- Dvl3: is active in, IDA (part of glutamatergic synapse; part of hippocampal formation) PMID:16501258
- Eef1a2: is active in, EXP (part of brain) PMID:16452087; IDA (part of brain) PMID:16452087
- Eef1d: is active in, EXP (part of glutamatergic synapse; part of brain) PMID:18056256; IDA (part of glutamatergic synapse; part of brain) PMID:18056256
- Eef2 (eukaryotic translation elongation factor 2): is active in, EXP (part of brain) PMID:16452087; IDA (part of brain) PMID:16452087
- Eif1ax: is active in, EXP (part of hippocampal formation) PMID:25211037; IDA (part of hippocampal formation) PMID:25211037
- Eif2s1: is active in, EXP (part of brain) PMID:16452087; IDA (part of brain) PMID:16452087; EXP (part of hippocampal formation) PMID:25211037; IDA (part of hippocampal formation) PMID:25211037
- Eif2s2: is active in, EXP (part of hippocampal formation) PMID:25211037; IDA (part of hippocampal formation) PMID:25211037
- Eif2s3x: is active in, EXP (part of hippocampal formation) PMID:25211037; IDA (part of hippocampal formation) PMID:25211037
- Eif3b: is active in, EXP (part of brain) PMID:16452087; IDA (part of brain) PMID:16452087; EXP (part of hippocampal formation) PMID:25211037; IDA (part of hippocampal formation) PMID:25211037
- Eif3d: is active in, EXP (part of hippocampal formation) PMID:25211037; IDA (part of hippocampal formation) PMID:25211037
- Eif3f: is active in, EXP (part of hippocampal formation) PMID:25211037; IDA (part of hippocampal formation) PMID:25211037
- Eif3i: is active in, EXP (part of hippocampal formation) PMID:25211037; IDA (part of hippocampal formation) PMID:25211037
- Eif3l: is active in, EXP (part of hippocampal formation) PMID:25211037; IDA (part of hippocampal formation) PMID:25211037
- Eif4g3: is active in, EXP (part of hippocampal formation) PMID:25211037; IDA (part of hippocampal formation) PMID:25211037
- Eif5: is active in, EXP (part of hippocampal formation) PMID:25211037; IDA (part of hippocampal formation) PMID:25211037
- Eif5a: is active in, EXP (part of hippocampal formation) PMID:25211037; IDA (part of hippocampal formation) PMID:25211037; ISO
- Eif5b: is active in, EXP (part of hippocampal formation) PMID:25211037; IDA (part of hippocampal formation) PMID:25211037
- Eif6: is active in, EXP (part of hippocampal formation) PMID:25211037; IDA (part of hippocampal formation) PMID:25211037
- Elavl2: is active in, EXP (part of brain) PMID:28252024; IDA (part of brain) PMID:28252024
- Elfn1 (leucine rich repeat and fibronectin type III, extracellular 1): is active in, IDA PMID:36179691
- Elfn2 (leucine rich repeat and fibronectin type III, extracellular 2): is active in, IDA PMID:32879010
- Elmod1: is active in, IDA (part of glutamatergic synapse; part of cerebral cortex) PMID:31171447; IBA
- Emb: located in, EXP PMID:19164284; IEA
- Ephb2: located in, NAS PMID:9883737
- Eps8 (EGFR pathway substrate 8): located in, IDA (part of cerebellum) PMID:17018287; IEA
- Erc1: located in, IDA PMID:23791195
- Erc2: located in, IDA PMID:23791195; IEA
- Fabp5: located in, IDA PMID:29531087; IEA
- Fam107a: is active in, IBA | located in, IDA PMID:21969592; IEA
- Fam171b (family with sequence similarity 171, member B): is active in, EXP (part of hippocampal formation) PMID:34269176; IDA (part of hippocampal formation) PMID:34269176; IMP (part of hippocampal formation) PMID:34269176
- Fbxl20: is active in, IDA (part of hippocampal formation) PMID:17803915; IEP (part of hippocampal formation) PMID:17803915
- Fbxo45: is active in, IBA | located in, IDA PMID:19996097
- Fga: is active in, EXP (part of brain) PMID:16452087; IDA (part of brain) PMID:16452087
- Fgb: is active in, EXP (part of brain) PMID:16452087; IDA (part of brain) PMID:16452087
- Fgg: is active in, EXP (part of brain) PMID:16452087; IDA (part of brain) PMID:16452087
- Fkbp1a: is active in, EXP (part of brain) PMID:24534009; IDA (part of brain) PMID:24534009
- Fmr1: located in, IDA PMID:16631377; IEA; ISO
- Fubp1: is active in, EXP (part of brain) PMID:16452087; IDA (part of brain) PMID:16452087
- Fzd4: is active in, IDA (part of glutamatergic synapse; part of hippocampal formation) PMID:16501258
- Fzd5: is active in, ISO | located in, EXP PMID:20530549; IEA
- Gabrb3: is active in, IDA PMID:24894704
- Gad1: located in, IDA PMID:15479642
- Gad2: located in, IDA PMID:15479642; ISO
- Glra1: located in, EXP PMID:12975813; EXP PMID:17114051; IDA PMID:24801766; IEA; 1 more
- Glra2: located in, EXP PMID:15329889; IEA
- Glra3 (glycine receptor, alpha 3 subunit): located in, EXP PMID:12975813; EXP PMID:15131310; EXP PMID:19723286; IEA; 1 more
- Glra4: located in, EXP PMID:17154252; EXP PMID:22592841; IEA
- Glrb: located in, EXP PMID:19723286; EXP PMID:22592841; IEA; ISO
- Gnat2: is active in, IMP PMID:24403163
- Gnaz: is active in, IDA PMID:19446022; IEP PMID:19446022; IMP PMID:19446022
- Gnb1 (guanine nucleotide binding protein (G protein), beta 1): is active in, EXP PMID:34932372; IDA PMID:34932372
- Gnb2: is active in, EXP PMID:34932372; IDA PMID:34932372
- Gnb4 (guanine nucleotide binding protein (G protein), beta 4): is active in, EXP PMID:34932372; IDA PMID:34932372
- Gnb5: is active in, EXP PMID:34932372; IDA PMID:34932372
- Gng12: is active in, EXP PMID:34932372; IDA PMID:34932372
- Gng13 (guanine nucleotide binding protein (G protein), gamma 13): is active in, EXP PMID:34932372; IDA PMID:34932372
- Gng2: is active in, EXP PMID:34932372; IDA PMID:34932372
- Gng3: is active in, EXP PMID:34932372; IDA PMID:34932372
- Gng4 (guanine nucleotide binding protein (G protein), gamma 4): is active in, EXP PMID:34932372; IDA PMID:34932372
- Gng7: is active in, EXP PMID:34932372; IDA PMID:34932372
- Gopc: located in, IDA PMID:12372286; IEA
- Gpc1: is active in, EXP (part of brain) PMID:16452087; IDA (part of brain) PMID:16452087; IBA
- Gpc4: is active in, EXP (part of brain) PMID:16452087; IDA (part of brain) PMID:16452087; IBA
- Gpc6: is active in, EXP (part of brain) PMID:16452087; IDA (part of brain) PMID:16452087; IBA
- Gphn: is active in, IDA PMID:24894704
- Gpr37: is active in, IDA PMID:25977097 | located in, ISS; IEA; ISO
- Gria1: located in, IDA PMID:24259587; IDA PMID:28642476; IEA; ISO; 1 more
- Gria2: located in, IDA (part of hippocampus) PMID:22632720; ISO
- Gria4 (glutamate receptor, ionotropic, AMPA4 (alpha 4)): located in, IDA (part of hippocampus) PMID:22632720; ISO
- Grid1: is active in, IDA PMID:34135511; IEA; ISO
- Grid2: is active in, ISO | located in, IDA PMID:12372286; IDA (part of Purkinje cell) PMID:18509461
- Grid2ip: located in, IDA PMID:11826110; IDA PMID:16168524; IEA
- Grik1: located in, IDA PMID:21734292
- Grik2: located in, TAS PMID:16354929; IDA PMID:21734292
- Grik4: located in, IDA PMID:21734292
- Grin1: is active in, IBA | located in, IDA PMID:14645471; IDA PMID:16025111; IDA PMID:16710293; IDA PMID:21734292; 3 more
- Grin2a: located in, IDA PMID:14622577; IDA PMID:14645471; IDA PMID:16710293; EXP PMID:28469074; 2 more
- Grin2b: located in, IDA PMID:14645471; IDA PMID:16710293; IDA (part of hippocampus) PMID:33158444; ISO
- Grin2d (glutamate receptor, ionotropic, NMDA2D (epsilon 4)): located in, IDA (part of brain) PMID:8774946; IEA
- Habp4: is active in, EXP (part of hippocampal formation) PMID:25211037; IDA (part of hippocampal formation) PMID:25211037
- Hapln1: is active in, EXP (part of brain) PMID:24534009; IDA (part of brain) PMID:24534009; IBA
- Hnrnpa0: is active in, EXP (part of hippocampal formation) PMID:25211037; IDA (part of hippocampal formation) PMID:25211037
- Hnrnpa1: is active in, EXP (part of hippocampal formation) PMID:25211037; IDA (part of hippocampal formation) PMID:25211037
- Hnrnpd: is active in, EXP (part of brain) PMID:16452087; IDA (part of brain) PMID:16452087
- Hnrnpdl: is active in, EXP (part of hippocampal formation) PMID:25211037; IDA (part of hippocampal formation) PMID:25211037
- Hnrnpf: is active in, EXP (part of hippocampal formation) PMID:25211037; IDA (part of hippocampal formation) PMID:25211037
- Hnrnpl: is active in, EXP (part of hippocampal formation) PMID:25211037; IDA (part of hippocampal formation) PMID:25211037
- Hnrnpll: is active in, EXP (part of hippocampal formation) PMID:25211037; IDA (part of hippocampal formation) PMID:25211037
- Hnrnpm: is active in, EXP (part of hippocampal formation) PMID:25211037; IDA (part of hippocampal formation) PMID:25211037
- Hnrnpul1 (heterogeneous nuclear ribonucleoprotein U-like 1): is active in, EXP (part of hippocampal formation) PMID:25211037; IDA (part of hippocampal formation) PMID:25211037
- Hnrnpul2: is active in, EXP (part of hippocampal formation) PMID:25211037; IDA (part of hippocampal formation) PMID:25211037
- Igsf8: located in, IDA (part of main olfactory bulb) PMID:22687584
- Il1rap: is active in, IDA (part of glutamatergic synapse; part of neocortex) PMID:22357843; IMP (part of glutamatergic synapse; part of neocortex) PMID:22357843
- Itga3: located in, IDA PMID:12904471
- Itga5: located in, IDA PMID:12904471
- Itgb1: is active in, IBA | located in, IDA PMID:12904471; IEA
- Itgb3: is active in, IBA | located in, IDA PMID:29038237; IEA
- Itpr1: is active in, IPI with Cntnap2 PMID:32675284
- Kcna1: is active in, IBA | located in, IDA PMID:8046438; IEA
- Kcnd2: located in, EXP PMID:16009497; EXP PMID:17122053; IEA; ISO
- Lamb2: located in, IDA (part of CNS neuron (sensu Vertebrata); part of hippocampus) PMID:17189701
- Lin7a: is active in, IBA; ISO
- Lin7c (lin-7 homolog C, crumbs cell polarity complex component): is active in, IDA (part of glutamatergic synapse; part of hippocampal formation) PMID:16186258; IBA; ISO; IEA | located in, IDA (part of brain) PMID:16186258
- Lrit1: is active in, IDA PMID:29590623
- Lrp4: is active in, IDA (part of hippocampal formation) PMID:25407677; IEP (part of hippocampal formation) PMID:25407677 | located in, IEA
- Lrrc4: located in, IDA (part of brain) PMID:16980967
- Lrrk2: located in, IDA (part of brain) PMID:22423108
- Lrrtm4: is active in, IDA (part of photoreceptor ribbon synapse) PMID:31974009; IDA (part of GABA-ergic synapse; part of retina) PMID:31974009
- Maco1: located in, IDA PMID:15255972
- Map1s: is active in, IBA | located in, IEA; ISO
- Mapk8ip1: located in, IDA (part of retina) PMID:10712642; IDA (part of cerebral cortex) PMID:10712642; IDA (part of main olfactory bulb) PMID:10712642; IDA (part of hippocampus) PMID:10712642; 1 more
- Mgll: located in, IDA PMID:20962221
- Mir100: located in, IDA PMID:22897173
- Mir101a: located in, IDA PMID:23390134
- Mir101b: located in, IDA PMID:23390134
- Mir125a: located in, IDA PMID:22897173
- Mir126a: located in, IDA PMID:22897173
- Mir129-1: located in, IDA PMID:23390134
- Mir129-2: located in, IDA PMID:23390134
- Mir143: located in, IDA PMID:22897173
- Mir146: located in, IDA PMID:22897173
- Mir153: located in, IDA PMID:22897173
- Mir221: located in, IDA PMID:23390134
- Mir350 (microRNA 350): located in, IDA PMID:22897173
- Mkln1: located in, EXP PMID:21482357; IEA
- Mlf2: is active in, IDA (part of glutamatergic synapse; part of cerebral cortex) PMID:31171447
- Mme: located in, IDA (part of neuron; part of hippocampus) PMID:12074840
- Mpdz: is active in, IDA PMID:25977097 | located in, IEA
- Musk: located in, IDA PMID:20053883
- Myo6 (myosin VI): located in, ISO PMID:15657400
- Myo7a (myosin VIIA): located in, IDA PMID:11964381; ISS; ISO
- Myo9a: located in, EXP PMID:27259756; IEA
- Myrip: located in, IDA PMID:11964381
- Ncan: is active in, IBA; ISO
- Nck2: located in, IEA; ISO PMID:17310244
- Nde1: located in, IDA PMID:18983980
- Neto1: located in, IDA PMID:21734292
- Neto2: located in, IDA PMID:21734292
- Nlgn1: located in, IDA PMID:12202822; IDA PMID:15681343; ISS; IEA; 1 more
- Nlgn2: located in, IDA PMID:15681343; ISS; IEA; ISO
- Nlgn3: is active in, IBA | located in, EXP PMID:17897391; IDA PMID:37865312; IEA; ISO; 1 more
- Nlgn4l: located in, IDA PMID:18227507; EXP PMID:21282647; IEA; ISO
- Nmnat2: located in, IDA (part of neuron) PMID:20943658
- Nos1: located in, IDA PMID:10995443
- Nptx2: is active in, IDA (part of cerebral cortex) PMID:33628204; IEP (part of cerebral cortex) PMID:33628204
- Nrcam: located in, IDA (part of photoreceptor cell; part of photoreceptor layer) PMID:16882004
- Nrg1: located in, IDA PMID:7816098
- Nrg3: is active in, IDA PMID:33320083; IMP PMID:33320083
- Nrxn1 (neurexin I): is active in, IDA PMID:34135511; ISO | located in, IEA
- Nrxn3: is active in, IDA PMID:34135511; ISO | located in, IEA
- Ntn1: is active in, IDA (part of glutamatergic synapse; part of cerebral cortex) PMID:24174661
- Nudt3: is active in, IDA (part of glutamatergic synapse; part of cerebral cortex) PMID:31171447
- Nufip1 (nuclear FMR1 interacting protein 1): is active in, IDA (part of hippocampal formation) PMID:12941608; IEP (part of hippocampal formation) PMID:12941608
- Nwd2: is active in, EXP (part of hippocampal formation) PMID:34269176; IDA (part of hippocampal formation) PMID:34269176; IMP (part of hippocampal formation) PMID:34269176
- Nxph4: is active in, IDA (part of cerebral cortex) PMID:31524598; IEP (part of cerebral cortex) PMID:31524598; IMP (part of cerebral cortex) PMID:31524598
- Ogt: is active in, IDA (part of glutamatergic synapse; part of hippocampal formation) PMID:28143929; IEP (part of glutamatergic synapse; part of hippocampal formation) PMID:28143929
- Olfm2: located in, EXP PMID:25218043; IEA
- P2rx7: located in, IDA (part of midbrain) PMID:18082965
- Pabpc1: is active in, EXP (part of brain) PMID:16452087; IDA (part of brain) PMID:16452087; EXP (part of brain) PMID:28252024; IDA (part of brain) PMID:28252024
- Pak5: is active in, IDA (part of hippocampal formation) PMID:24474471; IEP (part of hippocampal formation) PMID:24474471
- Pcdh8: is active in, IBA; ISO; IEA
- Pcdha4: located in, IDA (part of neuron; part of neocortex) PMID:9655502
- Pcdhb16: located in, IDA (part of retina inner plexiform layer) PMID:18279309
- Pclo: located in, IDA PMID:10508862; IDA PMID:19812333; IEA; ISO
- Pde10a: is active in, IDA (part of glutamatergic synapse; part of cerebral cortex) PMID:31171447
- Pdzrn3: located in, EXP PMID:17576800; IEA
- Pgrmc2 (progesterone receptor membrane component 2): is active in, IDA (part of glutamatergic synapse; part of cerebral cortex) PMID:31171447; IMP (part of glutamatergic synapse; part of cerebral cortex) PMID:31171447
- Pick1: located in, IDA PMID:9883737; IEA; ISO
- Plaa: located in, IDA PMID:28413018; IEA
- Plcxd3: is active in, EXP (part of glutamatergic synapse; part of forebrain) PMID:24413018; IDA (part of glutamatergic synapse; part of forebrain) PMID:24413018; IBA
- Plxna1: is active in, IDA (part of glutamatergic synapse; part of hippocampal formation) PMID:31171447
- Ppa2 (pyrophosphatase (inorganic) 2): is active in, EXP (part of hippocampal formation) PMID:25211037; IDA (part of hippocampal formation) PMID:25211037
- Ppfia2: is active in, IDA (part of cerebral cortex) PMID:21618221 | located in, IDA (part of brain) PMID:16186258
- Ppfia3: is active in, IDA (part of cerebral cortex) PMID:21618221
- Ppfia4: is active in, IDA (part of cerebral cortex) PMID:21618221 | located in, IDA (part of Purkinje cell) PMID:21618222
- Ppm1h: is active in, EXP (part of glutamatergic synapse; part of forebrain) PMID:24413018; IDA (part of glutamatergic synapse; part of forebrain) PMID:24413018
